Galloway-Mowat syndrome 3
Danio rerio, Alliance of Genome Resources disease annotations

A Galloway-Mowat syndrome that has material basis in homozygous or compound heterozygous mutation in the OSGEP gene on chromosome 14q11.

Identifier: DOID:0080245
Synonyms: GAMOS3; OSGEP-RELATED CONDITION
Parent terms: is a autosomal recessive disease; is a Galloway-Mowat syndrome
Evidence codes: IEA electronic annotation

Associated genes (1):
- osgep (O-sialoglycoprotein endopeptidase): implicated via orthology, IEA based on OSGEP (Hsa), Tcs3 (Dme)
